Organism: Homo sapiens
Source: Enrichr library PFOCR Pathways 2023
Set type: genes read from a pathway figure of a published paper
Resource: https://pfocr.wikipathways.org/

Genes (9):
BCL2 BCR BLNK BTK CD19 LYN MTOR PLCG2 SYK

Gene set: PMC7330112 F1
Study: PMC7330112
